Organism: Macaca mulatta
Source: Gene Ontology annotations
Aspect: molecular function
Evidence codes: IBA biological aspect of ancestor; IEA electronic annotation

Genes annotated directly (1):
- ANO6 (anoctamin 6): enables, IEA; IBA

Genes annotated directly: enables, IEA (8):
- KCNQ3
- PKD2 (polycystin 2, transient receptor potential cation channel)
- CALHM1 (calcium homeostasis modulator 1)
- VDAC2 (voltage dependent anion channel 2)
- KCNQ2
- CALHM3 (calcium homeostasis modulator 3)
- TMEM37 (transmembrane protein 37)
- CACNA1H

Further genes annotated to more specific terms (155):
ABCC9, ANO1, CACHD1, CACNA1A, CACNA1B, CACNA1C, CACNA1D, CACNA1E, CACNA1F, CACNA1G, CACNA1I, CACNA1S, CACNA2D1, CACNA2D2, CACNA2D3, CACNA2D4, CACNB1, CACNB2, CACNB3, CACNB4, CACNG1, CACNG2, CACNG3, CACNG4, CACNG5,
CACNG7, CACNG8, CATSPER1, CATSPER3, CATSPER4, CLCN1, CLCN2, CLCN3, CLCN4, CLCN5, CLCN6, CLCNKB, CNGA2, CNGA4, GPR89A, GRIN1, GRIN2A, GRIN2B, GRIN2C, GRIN2D, GRIN3A, GRIN3B, GRM7, HCN1, HCN2,
HCN3, HCN4, HVCN1, KCNA1, KCNA10, KCNA2, KCNA3, KCNA4, KCNA5, KCNA6, KCNA7, KCNAB1, KCNAB2, KCNAB3, KCNB1, KCNB2, KCNC1, KCNC2, KCNC3, KCNC4, KCND1, KCND2, KCND3, KCNE3, KCNE4,
KCNE5, KCNF1, KCNG1, KCNG2, KCNG3, KCNG4, KCNH1, KCNH2, KCNH3, KCNH4, KCNH5, KCNH6, KCNH7, KCNH8, KCNIP2, KCNJ1, KCNJ10, KCNJ11, KCNJ12, KCNJ13, KCNJ14, KCNJ15, KCNJ16, KCNJ2, KCNJ3,
KCNJ4, KCNJ5, KCNJ6, KCNJ8, KCNJ9, KCNK1, KCNK10, KCNK12, KCNK13, KCNK16, KCNK17, KCNK18, KCNK2, KCNK3, KCNK4, KCNK5, KCNK6, KCNK7, KCNK9, KCNMA1, KCNN1, KCNN2, KCNN3, KCNQ1, KCNQ4,
KCNQ5, KCNS1, KCNS2, KCNS3, KCNT1, KCNT2, KCNV1, KCNV2, LOC703259, LRRC26, LRRC38, LRRC52, LRRC55, MRPS6, OPRM1, RYR1, SCN1A, SCN2B, SLC17A3, SNAP25, TMC1, TMC2, TMC4, TMEM43, TMEM87A,
TPCN2, TRAPPC1, TSPOAP1, VDAC1, VDAC3

GO term: voltage-gated monoatomic ion channel activity
Enables the transmembrane transfer of an ion by a voltage-gated channel. An ion is an atom or group of atoms carrying an electric charge by virtue of having gained or lost one or more electrons. A voltage-gated channel is a channel whose open state is dependent on the voltage across the membrane in which it is embedded.
Identifier: GO:0005244
Synonyms: voltage gated ion channel activity; voltage-dependent ion channel activity
Parent terms: is a monoatomic ion channel activity; is a voltage-gated channel activity
Child terms with annotated genes: NMDA glutamate receptor activity (7); voltage-gated monoatomic anion channel activity (17); voltage-gated monoatomic cation channel activity (137); voltage-gated monoatomic ion channel activity involved in regulation of presynaptic membrane potential (4); voltage-gated monoatomic ion channel activity involved in regulation of postsynaptic membrane potential (2)
